Disease: autosomal dominant nonsyndromic deafness 1
Species: Caenorhabditis elegans
Database: Alliance of Genome Resources disease annotations
Description: An autosomal dominant nonsyndromic deafness that is characterized by low frequency progressive hearing loss and has material basis in mutation in the DIAPH1 gene on chromosome 5q31.
Identifier: DOID:0110541
Synonyms: autosomal dominant deafness 1; autosomal dominant deafness 1, with or without thrombocytopenia; AUTOSOMAL DOMINANT NONSYNDROMIC HEARING LOSS 1; DFNA1; hereditary low frequency hearing loss 1; Konigsmark syndrome
Parent terms: is a autosomal dominant nonsyndromic deafness
Evidence codes: IEA electronic annotation

Associated genes (1):
- cyk-1 (WAPL domain-containing protein): implicated via orthology, IEA based on DIAPH1 (Hsa)
